# MAZ (MYC associated zinc finger protein)

Organism: Homo sapiens
Source: ChEA3 tissue library, lung
Content: genes co-expressed with the factor in samples of this tissue

Co-expressed genes (300):
ZBTB12, FBXL19, REPIN1, SPINDOC, ZNF768, MCM2, ZNF205, RECQL4, ANKRD13B, GPRIN1, RNF26, SCRIB, RABL6, PAQR4, TMEM198, ATAD3A, ATXN2L, ENHO, CTXN1, NT5DC2, NXPH4, PRPF19, EHMT2, TFDP1, LSM14B,
SOX12, U2AF2, HNRNPUL2-BSCL2, BAG6, SSRP1, RAC3, PODXL2, SAMD1, YBX1, SLC37A4, HOXA10, HCN3, RCC2, TRIM28, MAST2, MCM7, NELFB, TRAF7, TCF3, HDGF, RNF40, NEURL4, MEN1, CBX2, ZNF598,
TMEM201, GIT1, PATZ1, ZNF865, LRRC45, SCAF1, TTLL12, POLDIP2, PRRC2A, FBXO41, PELP1, HNRNPL, KDM1A, FOXO6, ILF3, CHERP, FOXK2, SLC25A10, MAPK8IP1, CHRNB2, PRR36, ZNF512B, HCFC1, FBRSL1, NCAPD3,
CDCA5, CNOT3, MARCKSL1, PCNX3, CELSR3, MAGEF1, SAPCD2, SMPD4, MDC1, DYNC2I2, ESRRA, ALX3, SNRNP200, MTA1, CSAG3, STRN4, UBQLN4, HNRNPA0, PTBP1, ADGRL1, NACC1, PPP1R14B, TUBA1B, MAGEA6, CENPB,
WNK2, B4GALNT4, CAPN15, KDM4A, BRSK2, PTMS, KLC2, DBNDD1, LMNB2, SCAMP5, PABPC4, PPP1R16A, HIRA, ZMYND19, RPUSD1, MAGEA3, IRAK1, CAMK2N2, AGAP1, FOXM1, SLC2A4RG, KLF16, CPSF1, PLCB3, AHCY,
ATXN7L3, NONO, POLD1, CEP131, LA16C-60H5.7, ARHGEF19, SMARCD1, E2F1, JAG2, GFER, SMARCB1, DUS1L, ASPNAT, ZSWIM9, GNB2, PRR22, SETD1A, KHSRP, C8orf82, SLC25A22, DVL1, KIF1A, TBC1D10B, ZNF48, CCDC92B,
RAVER1, ZNF787, WIZ, CADM4, TIMELESS, CHAF1A, INTS1, PARP1, PKN1, EFNA3, FEN1, MTA2, MSH5-SAPCD1, ARHGAP33, FMC1-LUC7L2, UBTF, LLGL1, TAF6L, LARP1, RCC1L, RBM10, GANAB, PANX2, CLUH, PIK3R2,
GDF1, NLGN2, TUBB, BRSK1, GLB1L2, TMEM184B, PCBP2, CARM1, CERS6, HOXC4, SRRT, LMNB1, IGSF9, MEX3D, MCM3, HPDL, ACTL6B, SART1, NR2F6, CIZ1, PLK1, DAGLA, SENP3, EDC4, TEDC2,
VPS51, KIFC1, UBE2Q1, STMN3, ESPN, LIG1, BOP1, PRR12, CDK3, PPP5C, AXIN1, MGAT4B, TELO2, VARS1, SKOR1, ETNK2, NMNAT2, RHBDL1, RP11-309L24.4, SPAG5, CTC-281F24.5, SBF1, MACROD1, ZNF629, SAPCD1,
EIF3C, HSF1, UCK2, PYCR1, CBX1, ASF1B, QSOX2, EIF4G1, CDC25A, CHD4, H1-10, DONSON, SMG7, H2AX, SEMA6C, SPTBN2, FSCN1, TAF4, HGS, HOXA9, NAT14, HNRNPUL1, LRRC20, MEX3A, RP11-551L14.8,
GNAS, SGTA, RPLP0, MCM4, TMEM250, SF3A2, ALYREF, CTDNEP1, TBC1D14, FBRS, KEAP1, SEPTIN3, KLHL17, KIF2C, SHMT2, SMC1A, CPSF1P1, KIFC2, PPP6R1, EPOP, CDT1, MED25, CCHCR1, ZNF777, TPRN,
CCT3, EIF4H, AIF1L, NUS1P2, GMEB2, ERI3, RP11-844P9.2, NUP210, FKBP4, GAPDHS, FOXN4, PHGDH, LRFN4, SLC4A2, INCENP, KHDRBS1, AC138969.4, TOMM40, BAHCC1, MGAM2, CTD-2318O12.1, HES6, FAAP100, GIPC1, RALY
